epithelium of dorsal prostate bud
Mus musculus, Alliance of Genome Resources curated wild-type expression

Identifier: EMAPA:36148
Parent terms: part of dorsal prostate bud
Aspect: anatomical structure

Genes expressed here (4):
- Wnt10b (WNT family member 10B): (TS25, RNA in situ) PMID:21905163
- Cdh1 (cadherin 1): (TS25, immunohistochemistry) PMID:25968320
- Ar (androgen receptor): (TS25, immunohistochemistry) PMID:11735006
- Nkx3-1 (NK3 homeobox 1): (TS25, RNA in situ) PMID:10215624; (TS27, RNA in situ) PMID:10215624
